Organism: Homo sapiens
Source: Harmonizome dataset GO Biological Process Annotations 2023
Set type: biological process
Association: gene-biological process associations from curated gene annotations
Measurement: association by literature curation

Genes (37):
ULBP3, CD1A, CD1B, RAET1G, HFE, IL23R, IL12A, STX7, RAET1E, FADD, PTPRC, IL12B, CD1D, MICB, XCL1, RIPK3, LILRB1, HLA-B, CD1C, MICA, HLA-A, ULBP2, HLA-E, CYRIB, HLA-DRB1,
KLRC1, HLA-F, IL12RB1, AGER, CEACAM1, HLA-C, CD1E, IL23A, ULBP1, KLRD1, HLA-DRA, HLA-G

Gene set: regulation of T cell mediated cytotoxicity
Any process that modulates the frequency, rate, or extent of T cell mediated cytotoxicity. (Gene Ontology, GO_0001914)
Link: http://amigo.geneontology.org/amigo/term/GO_0001914
